Tetratricopeptide-like helical domain
Homo sapiens, Harmonizome dataset InterPro Predicted Protein Domain Annotations

Link: https://www.ebi.ac.uk/interpro/entry/IPR011990
Set type: protein domain
Association: protein-protein domain associations by sequence similarity to domain signatures
Measurement: association by computational motif search

Genes (193):
SEL1L3, FEM1A, MTOR, SEL1L, CDC16, UTY, P4HA1, DNAAF4, SGTA, SRP72, P3H2, TRANK1, TTC24, NASP, RGPD3, TMTC3, P3H3, TOMM70, TTC9, ST7, RPAP3, COPS2, KIFBP, TRAPPC8, ODAD4,
FKBP6, TTC17, SPATA16, NAA15, RANBP2, LONRF3, STIP1, IFIT1B, ERCC6L, CLTCL1, P4HA3, TTC16, KDM6A, PSMD11, RGPD2, SKIC3, WDTC1, PRPF6, KLC4, TTC29, TTC8, GPS1, DELE1, TTC38, FANCG,
NPHP3, LONRF2, TANC2, TTC9C, RMDN1, TTC21B, PSMD3, TTC14, KLC2, TTC23L, SH3TC2, DNAJC7, TTC4, FKBPL, ANAPC5, F8A2, TEX11, UTP6, NOXA1, ASPH, TTC39B, SUGT1, IFT122, LONRF1, MAU2,
XAB2, TTC9B, TTC13, VPS41, COA7, RMDN2, COPE, SMYD4, TTC19, NRDE2, SNX21, OGT, NAPA, RAPSN, TTC31, TMTC2, WDR19, PEX5, CABIN1, FICD, NAA25, DNAJC3, LRPPRC, KLC3, PPP5C,
RGPD4, RGPD1, STUB1, P3H1, TTC12, NAPG, SPAG1, IFIT2, TTC23, CRNKL1, APPBP2, CTR9, UNC45A, NAPB, TTC39C, PPID, TTC28, ST13, PEX5L, TRRAP, SH3TC1, ZHX1-C8orf76, TONSL, GPSM1, FKBP5,
ZC3H7B, AIP, CFAP46, TTC22, FKBP4, SMYD2, ANAPC7, GPSM2, TOMM34, TTC32, TTC39A, IFIT3, RGPD8, IFIT1, CLUH, P3H4, IFT70A, ZC3H7A, TTC21A, TTC1, SEL1L2, TTC36, CDC23, IFIT5, SMG6,
TMTC1, LOC101930123, FKBP8, IFT56, TCF25, ADCY10, FIS1, ZMYND12, TTC33, BBS4, PDCD11, TRAPPC12, PRMT9, TANC1, TTC7B, C8orf76, KLC1, TTC27, RMDN3, GTF3C3, TMTC4, LRP2BP, IFT70B, AIPL1, UNC45B,
TTC5, EMC2, TTC7A, SMG7, TTC34, CLTC, SGTB, ATR, RGPD6, CFAP70, IFT88, CCNF, PRPF39, TTC3, NCF2, P4HA2, CNOT10, NAA16
